Organism: Mus musculus
Source: Gene Ontology annotations
Aspect: biological process
Further genes annotated only to more specific terms: 867
Evidence codes: IBA biological aspect of ancestor; IDA direct assay; IEA electronic annotation; IMP mutant phenotype; ISO sequence orthology; ISS sequence or structural similarity

Genes annotated directly (15):
- Lcn8 (lipocalin 8): acts upstream of or within, IDA PMID:11181548
- Commd3 (COMM domain containing 3): acts upstream of or within, IMP PMID:37072858
- Npr2 (natriuretic peptide receptor 2): involved in, IMP PMID:20616347
- Me1 (malic enzyme 1, NADP(+)-dependent, cytosolic): involved in, ISS; ISO
- Hcls1 (hematopoietic cell specific Lyn substrate 1): involved in, IDA PMID:10713104
- Akt1 (Akt serine/threonine kinase 1): involved in, IDA PMID:16357133
- Atp1a3 (ATPase, Na+/K+ transporting, alpha 3 polypeptide): acts upstream of or within, IMP PMID:24342563
- Srf: involved in, IEA; ISO
- Rerg (RAS-like, estrogen-regulated, growth-inhibitor): involved in, IEA; ISO
- Lyn (Lyn proto-oncogene, Src family tyrosine kinase): involved in, IDA PMID:10713104
- Foxc2 (forkhead box C2): involved in, IEA; ISO; ISS PMID:9169153
- Gm10768 (predicted gene 10768): acts upstream of or within, IDA PMID:29363576
- Fhl2 (four and a half LIM domains 2): involved in, IEA; ISO
- Ncoa4 (nuclear receptor coactivator 4): involved in, IBA; IEA
- Cntnap2 (contactin associated protein-like 2): involved in, IMP (part of grooming behavior; part of locomotor rhythm) PMID:32889171

Genes annotated directly: involved in, ISO; IEA (8):
- Agl (amylo-1,6-glucosidase, 4-alpha-glucanotransferase)
- Erp29 (endoplasmic reticulum protein 29)
- Hsp90b1 (heat shock protein 90, beta (Grp94), member 1)
- Lox (lysyl oxidase)
- Mmp14 (matrix metallopeptidase 14 (membrane-inserted))
- Msi1 (musashi RNA-binding protein 1)
- mt-Nd3 (NADH dehydrogenase 3, mitochondrial)
- Tacr1 (tachykinin receptor 1)

Genes annotated directly: involved in, IEA (20):
- Oxct1 (3-oxoacid CoA transferase 1)
- Hcn2 (hyperpolarization-activated, cyclic nucleotide-gated K+ 2)
- Mdk (midkine)
- mt-Cytb (cytochrome b, mitochondrial)
- Nkx2-1 (NK2 homeobox 1)
- Ncoa1 (nuclear receptor coactivator 1)
- Mmp19 (matrix metallopeptidase 19)
- Lonp1 (lon peptidase 1, mitochondrial)
- Acat1 (acetyl-Coenzyme A acetyltransferase 1)
- Galp (galanin-like peptide)
- Hadh (hydroxyacyl-Coenzyme A dehydrogenase)
- Angptl3 (angiopoietin-like 3)
- Alad (aminolevulinate, delta-, dehydratase)
- Uqcrfs1 (ubiquinol-cytochrome c reductase, Rieske iron-sulfur polypeptide 1)
- Hmgb1 (high mobility group box 1)
- Pik3ca (phosphatidylinositol-4,5-bisphosphate 3-kinase catalytic subunit alpha)
- Gpx1 (glutathione peroxidase 1)
- Dhcr24 (24-dehydrocholesterol reductase)
- F7 (coagulation factor VII)
- Aqp1 (aquaporin 1)

Genes annotated directly: involved in, ISO (18):
Srebf2 Adra1a Lnpep Hspa5 Tac1 Mb Ang Mmp13 Il3 Cd38 Adra1b Ang5 Tg Ang2 Ang3 Ang6 Sord Ang4

Genes annotated directly: involved in, ISS; IEA; ISO (4):
Gclc, Ghrl, Ghsr, Steap2

Genes annotated directly: involved in, IBA (8):
- Nos1 (nitric oxide synthase 1, neuronal)
- Nos2 (nitric oxide synthase 2, inducible)
- Nos3 (nitric oxide synthase 3, endothelial cell)
- Por (cytochrome p450 oxidoreductase)
- Timp1 (tissue inhibitor of metalloproteinase 1)
- Timp2 (tissue inhibitor of metalloproteinase 2)
- Timp3 (tissue inhibitor of metalloproteinase 3)
- Timp4 (tissue inhibitor of metalloproteinase 4)

GO term: response to hormone
Any process that results in a change in state or activity of a cell or an organism (in terms of movement, secretion, enzyme production, gene expression, etc.) as a result of a hormone stimulus.
Identifier: GO:0009725
Synonyms: response to hormone stimulus
Parent terms: is a response to endogenous stimulus; is a response to chemical
Child terms with annotated genes: cellular response to hormone stimulus (590); response to prostaglandin (35); response to gonadotropin (34); response to peptide hormone (466); response to estrogen (114); response to leptin (26); response to steroid hormone (292); response to parathyroid hormone (11); response to thyroid hormone (21); response to insulin-like growth factor stimulus (5); response to growth hormone-releasing hormone (1)
